# ZNF223 (zinc finger protein 223)

Organism: Homo sapiens
Source: GTRD 20.06
Method: at least one ChIP-seq meta-cluster of the factor in the promoter, -1000 to +100 bp from the transcription start site

Bound genes (353):
LOC101928782, DHRS4L1, CREB3L2, TMTC2, BRCC3, AGMAT, NUCKS1, ECI1, RND1, RNU6-947P, AC002456.1, PWWP3A, LOC107985532, TAB2, SHKBP1, DALRD3, BORCS8, RSRC1, ENSG00000180385, BTG1, STK10, ZNRF2, SNORD35B, KCNK2, PPP2R2C,
REX1BD, ADPGK, FNTA, ENSG00000158169, TLK2, GBX1, ITGA1, EMC3, MIR3189, RPS14, SPRY2, PTS, PGLS-DT, PLEKHH3, NMRK1, AC002470.1, AL031848.2, FES, CWC25, ENSG00000254929, PHRF1, ENSG00000261147, FCHSD2, DEPDC5, LYNX1,
ENSG00000260924, ZNF362, TTLL6, CNBP, ENSG00000272853, AC011773.1, ADAMTS1, SEC22C, TTLL12, NMRAL1, ENSG00000280132, NSG1, POLD4, ENSG00000275468, AKR1A1, MTCP1, ENSG00000267452, DGAT2, ST6GAL1, AC005786.2, CMC4, CCDC181, RASGEF1C, ZNF792, IQCN,
ENSG00000234476, RUBCN, CDKN1C, MIR4500HG, CHDH, LIG4, EFNA1, MFSD12, ZNF503-AS2, SUV39H2, MIR301B, ATL1, ENSG00000244513, HIVEP1, GDF15, TMEM8B, CPN2, LRRC71, ENSG00000239445, SMARCAD1, IGF2BP1, BOLA1, ATP7B, DTX3, ZNF155,
LHX1, MTMR7, INTS11, ATL2, EOGT, FYTTD1, SDCCAG8, MIDN, POPDC3, CDC123, NAV1, BRD4, IL13RA1, MARK3, KLKP1, SCAF4, SATB2, CATSPERG, AEBP2, TBC1D25, ATF6, SEPHS1, INPP5J, EGLN2, CMTR2,
BCL9L, KCNH6, CASK, RNF187, ADORA2A, ENSG00000243024, RICTOR, LZTR1, CEP170, TMEM132E-DT, Z95114.4, KAT6B, ENSG00000259943, KICS2, UBQLN1, ENSG00000255568, TIMM23B, TNFRSF19, PDIK1L, MLLT6, CAMK2D, TPD52L1, MIR23A, CLSTN1, AC010997.3,
NRN1, ENSG00000064489, SPRY4, COG2, KDM6B, SLC35F2, ASB7, PLA2G15, CMTR1, KRT13, ATP6V0A1, ERI1, HNRNPLL, CD99, GNE, SLC25A45, ENSG00000245904, SEC24D, RFXANK, KIAA0319L, RTRAF, PRIMA1, ACLY, ETV2, OCLN,
DMAP1, CABP1-DT, SMARCAD1-DT, ZNF546, LINC01844, TMEM132E, TMEM14B, KCNN2, WNT2B, ENSG00000214439, TCEANC2, RRN3P1, TMEM14C, PTPN12, FHIP1A-DT, RASSF1-AS1, FAM185A, ARHGEF37, ENSG00000225760, VTN, LAMP1, PGM5, ABCB6, PDZD7, VWA5B2,
CASTOR3P, TBC1D32, LHX1-DT, ABCC4, YARS1, LRRC8E, AP006621.4, SLC22A4, NHSL3, RAB10, ATP5ME, ADRB1, MPRIP, TSN, ATF6-DT, ENSG00000267321, CAMK1, GPS1, PISD, ENSG00000258665, CDC42SE1, CPTP, AC098614.1, IL17RB, PEX14,
ENSG00000260093, AC006449.2, MIR27A, TMCC3, OR1X5P, GPR137, FBF1, AKR1D1, COMMD5, PELO, ENSG00000111671, UBE2D3, SRSF4, CYP2R1, SEC31A, GATA2, CCDC146, ABCB10, TTLL10, XPOT, MYOM3, NUDT5, P4HA2, UBA1, PTPRG,
VANGL1, AC068389.2, IZUMO4, FGF9, AP001107.5, SHOX2, UBQLN1-AS1, STAT6, MOB3A, DHRS4-AS1, CERKL, AL592430.2, ZNF529-AS1, ST3GAL5, TDRP, ENSG00000235586, ENSG00000244300, CADM2, MED21, ENSG00000272162, DDX59, CDKN1B, PPP2R5B, UBE3C, USP14,
TIMM44, PPP6R2, AL512625.2, APCDD1, NUMBL, ANK3, PABPC1, MCTP1, PPP1R12C, TBC1D4, DDX46, KLHDC10, RACGAP1, AP003419.2, CUEDC1, TMEM9, FAM221B, EIF3K, BMPR1A, SUPT3H, DCUN1D2, SLC37A1, HINT3, CROCCP3, MIRLET7IHG,
ARNT, ZNF529, SPPL2A, TTLL13, SLC17A5, POFUT4, ACOT7, MYLK, TMEM179B, FAM20A, TUBG1, ISYNA1, NCDN, UFM1, S100PBP, GARNL3, ZNF7, BCL2, SF3B1, TGFB1I1, ZMPSTE24, MZT2A, B3GNT3, PLAAT1, RCAN1,
PARG, ENSG00000267519, MYL5, CDK14, LINS1, MSMP, AC067750.1, NR2F1-AS1, DBF4B, ST3GAL6, ZNF165, MAPKBP1, UBTF, RFC2, SFXN2, SYMPK, PDF, TMEM185A, ICAM3, ALG11, RETREG3, SLC9D1, BRWD1, PLD3, KPNA1,
TTC1, CORO2B, IL12B
